atopic dermatitis 2
Mus musculus, Alliance of Genome Resources disease annotations

An atopic dermatitis conferred by variation in the FLG gene on chromosome 1q21.

Identifier: DOID:0110098
Synonyms: ATOD2
Parent terms: is a atopic dermatitis
Evidence codes: TAS traceable author statement

Associated genes (1):
- Flg (filaggrin): implicated, TAS (Flg<ft>) PMID:23844115
